RNASEH1 (ribonuclease H1)
Homo sapiens, ChIP-Atlas target genes

Method: ChIP-seq peaks within 1 kb of the transcription start site, averaged over public experiments; at most 1,000 genes are listed

Genes ranked by mean peak score (449):
RPS29, RAB11A, ALOXE3, METTL26, HERPUD1, SIRT4, LUC7L2, FMC1-LUC7L2, FMC1, POLDIP3, H1-2, ERRFI1, ATAD2, GSTA4, TMEM259, WDR74, KNL1, CCDC107, H2BC5, TIA1, ADCK5, FZD8, HMGN4, MED16, DCT,
GNAI3, LOC114841035, FKBP2, POLG, ZNF839, TTI2, ZC3H6, RRM2, NFATC3, SLC20A1, HDX, MYNN, PPEF1, PPP6R3, CEBPB, CHUK, PRDX1, LASP1, BAG3, BCAR3, ADIPOR2, PARK7, ILF2, DPP9, JPT1,
UBL7, FOXO3, MIS12, DERL2, G3BP1, CCN1, KANSL2, MAD1L1, PCNX4, CPEB2, HNRNPA2B1, CBX3, ZBTB4, POLR2A, B4GAT1, GTF2A1, SLC38A2, CALM2, HSPA5, SPC24, PRR13, POLR3E, SLC39A1, CREB3L4, PKM,
CASP3, HIGD1A, MAN2C1, FBXO31, TUBGCP5, ARHGAP19, EPC1, PHYH, SIRT1, BCL9L, STEAP2, SOX9, SACM1L, SLC12A4, NFIB, NUP160, DNAJB4, FOSL2, CD59, DIPK2A, CSNK1D, WASF2, JUND, TPM2, H1-0,
SLC43A3, POLR2J3, DNM1, CIZ1, RSF1, AAMDC, H4C9, NAA35, LTA4H, KEAP1, PYGB, PA2G4, IRF8, DDX19B, AARS1, SLC3A2, UBXN2B, DGCR8, ID3, FLRT2, TUBA1A, ASCC3, TNFRSF12A, CRIM1, TIGAR,
CYB5B, HEBP1, SRSF3, GPATCH8, SLC66A3, H2BC4, H2AC6, TAGLN2, SLC40A1, UQCRH, LRRC41, KLF7, DNAJC9, TFIP11, HES1, XRN2, UAP1, KPNA4, ANKRD17, FKBP3, POLR2J2, AGK, EIF2S1, ATP6V1D, PPDPF,
BICD1, ISOC1, DDX56, CNIH4, MBD4, IFT122, APOLD1, STRIP1, KANK2, YBX1, OTX1, CFAP418, MYL12A, BPNT2, NPAS4, MESD, EFNB1, CCZ1, GLIPR2, ZBTB18, MTRF1L, LRP6, ZFAND2A, CAMK1D, UBAP2,
DGAT1, BUB3, SIPA1, PRDM2, NFYC, MRPS7, GGA3, RNPS1, POR, METTL23, JMJD6, SLC25A19, YWHAH, PKIA, SLC12A7, DRG1, DCUN1D5, POLR1B, TRIM44, NFU1, NDUFV3, LRRC8B, TAF5, STARD7, MELK,
USP42, COQ9, CIAPIN1, ZNF621, LRRC37A3, CTSC, SIKE1, ZFP36L1, PMS2, AIMP2, H4C15, H4C14, SLC1A5, ZFAND1, MED6, DIP2A, PCCB, IKBIP, BMP1, APAF1, HLTF, FAM219B, INPP5J, EIF4A3, OXR1,
NFAT5, ITPR1, GOSR2, PLAU, WBP11, C12orf60, NBPF1, DYNLL2, SMARCC2, ARHGAP21, YTHDF1, TMEM131L, HSPA6, COX5A, ZNF286A, CENPA, TSPAN9, GTF2IRD2B, LMO4, ATP6V0D1, PCIF1, IMPA1, CASP7, NUP62, KCTD9,
IL4I1, CYC1, CDCA2, ATF5, INTS10, EGR1, DHCR24, NOTCH2, ZFYVE21, XRCC3, BAMBI, HMGB1, SLC35F5, VSIG10, TPX2, PPP1R7, PASK, MBOAT2, AP2M1, PIK3R3, JUNB, OSBPL8, ANKRD1, PUF60, PITPNB,
LSR, FTH1, TP53I3, ZHX1-C8orf76, ZHX1, PON2, TPI1, SERTAD1, QDPR, GRN, DCPS, KLHL29, ITSN1, CRYZL1, RREB1, HOMER1, H2BC11, H2AC11, TLE1, PRKRA, PJVK, DCAKD, PCBP1, SLC12A9, EPHB4,
BRD2, SLC25A28, PPP1R8, PIN1, CDKN1A, POLR2J, RND1, PSME3, WBP4, TEAD4, SMC5, SLC29A1, NDUFAF1, GMPPA, ELL, ELF1, CSGALNACT2, SLC7A6OS, PRMT7, EHD1, TIMP3, SSTR2, C21orf91, SLC5A6, SIPA1L1,
LOXL2, LBH, ATRAID, CZIB, TTC32, THNSL1, TBCE, SRSF11, MYC, MT2A, KLHL11, SNRPB, PKN2, GLS, METTL13, AKAP13, MAPK8IP3, WIPI2, POLR2C, PLPPR1, NPL, DNM1L, BTG2, WDR43, TRAPPC9,
ABHD3, ZNF410, MDK, ZNF143, MED13L, IMPA2, HDAC1, DCK, RHBDD3, PM20D2, EWSR1, C9orf72, MSX1, COMMD4, CDC73, ZFP36L2, PALS1, FDPS, EIF4EBP2, POLI, ACTB, TOMM5, RMI1, HNRNPK, CTR9,
TSNAXIP1, RANBP10, MANF, RNF121, LOC100133315, LIPA, EMSY, CXADR, MYH9, PRKAG1, NDUFS7, BORCS5, RBM8A, IQCB1, EAF2, SP6, PRXL2B, MED1, GANAB, TTK, SDHD, ZNF148, SH3RF2, NOPCHAP1, NUP188,
DOLK, AIFM2, TROAP, SDHAF2, CPSF7, AARS2, TMEM50B, PPP3CA, KIF5B, SCO1, PPFIBP1, ADPRM, UBQLN1, COX10, PPIA, DPH5, ZCCHC9, WDR4, DNAJC13, COMMD1, ANXA4, EIF4G2, C2orf42, PPP1R12A, GNE,
BRAT1, WAPL, LSM4, STK4, ZNF517, CIAO2B, CES2, SMPD4, PHLDA3, PARP2, MZT2B, SLC38A12, NAT9, LANCL2, TPM3, ATXN1L, BTBD10, FBXW2, NAGK, TMA7, RNF220, CCDC51, UBAP1, ADPGK
